regulation of growth hormone secretion
Homo sapiens, Harmonizome dataset GO Biological Process Annotations 2023

Any process that modulates the frequency, rate or extent of the regulated release of growth hormone from a cell. (Gene Ontology, GO_0060123)

Link: http://amigo.geneontology.org/amigo/term/GO_0060123
Set type: biological process
Association: gene-biological process associations from curated gene annotations
Measurement: association by literature curation

Genes (7):
ADCYAP1, CHD7, DRD2, GHRH, GHRHR, GHRL, SELENOT
